Organism: Homo sapiens
Source: Probes & Drugs

Targets (6):
- ABCB11 (ATP binding cassette subfamily B member 11): biochemical pActivity 5.46
- ADORA3 (adenosine A3 receptor): biochemical pActivity 4.7
- AR (androgen receptor): biochemical pActivity 5.18
- CHRM2 (cholinergic receptor muscarinic 2): biochemical pActivity 4.86
- OPRM1 (opioid receptor mu 1): biochemical pActivity 4.58
- P2RY12 (purinergic receptor P2Y12): antagonist; biochemical pActivity 5.75; drug target

Compound: PRASUGREL
